Organism: Homo sapiens
Source: TransmiR v3, ChIP-seq

Level 1: binding at a predicted promoter (25):
hsa-mir-1185-2, hsa-mir-4726, hsa-mir-885, hsa-mir-1302-10, hsa-mir-655, hsa-mir-12136, hsa-mir-606, hsa-mir-3150b, hsa-mir-4696, hsa-mir-5093, hsa-mir-381, hsa-mir-7-3, hsa-mir-455, hsa-mir-4785, hsa-mir-487b, hsa-mir-1185-1, hsa-mir-6744, hsa-mir-889, hsa-mir-4734, hsa-mir-1302-3, hsa-mir-101-2, hsa-mir-544a, hsa-mir-4793, hsa-mir-6775, hsa-mir-539

Level 2: binding at a promoter supported by high-throughput data (9):
hsa-mir-762 hsa-mir-2909 hsa-mir-4506 hsa-mir-4485 hsa-mir-3680-1 hsa-mir-5001 hsa-mir-3128 hsa-mir-6859-3 hsa-mir-375

Transcription factor: ZNF503 (zinc finger protein 503)
